OTP (orthopedia homeobox)
Homo sapiens, ChEA3, GTEx co-expression library

Content: the 300 genes whose expression follows the factor's most closely across GTEx samples

Co-expressed genes (300):
OXT, AVP, PNMA6F, CALCR, RTL1, FOXB2, TRH, DIRAS3, CNGB1, ZCCHC12, PCSK1, FNDC9, CALY, NGB, VAT1L, AIRE, RADX, PNMA5, HAP1, TMEM114, GSX1, TACR3, RTP5, FEZF1, ACHE,
VGF, SST, CARTPT, TUBB3, INPP5F, NAP1L5, ECE2, CRH, DLX1, TMEM255A, ECEL1, PEG3, B4GAT1, SCG2, PRDM12, TMEM17, LHX5, MAGEL2, CXXC4, TMEM196, TMEM130, GLRA2, SCN9A, CENPVL3, LINC01166,
SCGN, SLC17A6, LY6H, UCHL1, VWC2L, SLC22A17, BSX, INSM2, RAB3C, VSTM5, ADCYAP1, PABPC1L2B, PEG10, CD200, PNMA2, SMIM17, LINC01930, PSMD10, SYNGR3, SOX14, SNCG, GABRA3, GPRASP2, PODXL2, UNC5D,
NAP1L3, TMEM35A, SGSM1, MC3R, BEX1, ERAS, SEZ6L, SMIM10L2B, PNMA8B, ZBTB8B, CALB2, RHBDD2, DNER, BSCL2, LINC00237, TERF2IP, KBTBD6, GHRH, PABPC1L2A, CENPVL1, SCN3A, SYT6, GNG4, FBLL1, TM2D3,
C22orf42, GRM7, SOX1, AGRP, PCDH19, GLRA1, TMIE, CELF6, SCOC, SLC26A11, LINC02525, NPSR1, TMEM59L, ATP1A3, NDN, SOX3, BEX4, KLHDC10, GNG2, PLPP4, EFNB3, MAP2, SARAF, NPVF, KCNC4,
MANEAL, SNU13, GET1, PNMA8A, STMN2, LRRC55, KNCN, SLC7A14, TSPYL4, TCEAL7, INA, CASD1, ELAVL4, SMIM18, PITHD1, GRIN2D, CSMD3, MAGEE1, ATP6V1A, HCRTR2, PRDM13, NMS, PAK3, SORCS3, PREPL,
ATCAY, NECAP1, SOX11, FNDC10, MORN4, VMA21, CBLN4, PTPRN, PNMA3, BEX5, SEC61A2, TUBA1A, SHISAL2B, OPRK1, CDS2, ACOT7, ATP13A2, NPY2R, GPR45, TRPC5, KIF21A, BEX3, RFK, HACD3, ADGRA1,
MAGEH1, LUZP2, NALF1, PRKACB, SLC6A15, TUBB2A, GRIK1, CAMK2N2, MEAF6, SLC9A6, MINAR2, CCDC184, GALNT16, RAB3B, ZCCHC18, USP11, TRPC7, ZDHHC22, ELAVL2, GAD1, GRIN3A, NHLH2, NEXMIF, LINC02136, KIF3A,
ZNF890P, MC4R, DACH2, FAM169A, NLRP1, NOL4L-DT, BEX2, RND2, MAGED4, MCHR1, MOAP1, C2CD4C, ASIC2, DCAF12L2, DNAJC6, MLLT11, B3GAT2, TRO, RUFY3, GABRG2, NORAD, TCEAL6, BRINP3, STARD3NL, CSMD2,
SMIM10L2A, KCNIP1, CTXN2, CLSTN3, SNX10, RTP1, PCDH11Y, EID2B, GAP43, TMED8, SEZ6L2, HSDL1, TMEM14A, TMEM179, ANKRD34C, SYT17, MORF4L2, PRKAR1B, HMGCLL1, RALYL, MAGEE2, PIANP, NRSN1, NUDT11, MAP9,
PTPRN2, CELF5, NDFIP1, PHYHIPL, KIFAP3, ZFR2, TMEFF2, GABRG3, MAGED4B, AASDHPPT, LRP8-DT, PIRT, DLX2, IMPACT, MAPRE3, FAIM2, CELF4, TMEM9, SYT13, NSG2, YWHAG, MRFAP1, RCN2, CLCN6, DCX,
AP3M2, NKRF, KLHL1, HCRT, ZFP41, SLC25A14, HSPA13, EPDR1, EPB41L1, GPRASP3, SCAMP1, PGRMC1, MAP6, DMRTC1B, B3GALNT1, SERINC1, GDAP1, SV2A, ZSCAN1, PEA15, DTNA, SYP, APBA1, SUMO3, UHMK1
